# Treponema infection

Organism: Homo sapiens
Source: Enrichr library Rare Diseases AutoRIF Gene Lists
Set type: genes associated with a disease
Resource: https://amp.pharm.mssm.edu/geneshot/

Genes (145):
AQP4, CD80, HIRA, ABO, CXCL10, NOTO, CA2, PIP, FH, DSP, POLE, CD83, CAD, HP, DST, IL2, RPE, HLA-B, HBA1, IL17C, POR, STS, PALM, CXCL11, MMP12,
VIP, IL10, REN, BCR, TF, ATM, OSCAR, BORA, MSC, MMP9, SRR, IK, BID, SSB, CD14, RHO, SRI, CRP, TPR, C2, MAK, MIF, UBC, ECD, AHR,
MMP8, LEPR, CHAD, CAPS, CD27, HBD, TLR2, NMS, ALK, CD34, CASP1, TNF, DEFB4A, CCL5, TANK, CD86, FES, APOB, CIC, AGA, ARC, TLR5, TLR4, SMS, MARCO,
MYD88, MAL, CXCL13, ITCH, CD38, CXCR4, IL4, KY, IL6, CD1A, CCR5, MSN, TST, GAN, MARS1, DAO, FAS, IL13, TLR1, SELL, BAD, GAA, GAL, ERG, C3,
CCL2, PAM, CPD, CD69, ICAM1, SPR, CD68, TRO, SCD, MLN, MIP, CHAT, PREP, EPCAM, GPI, CFP, TREM1, AFM, NODAL, TTPA, ACE, LBP, ITPA, MPG, PRKN,
TG, CD19, GLA, APOE, KIT, AFP, INVS, CCL20, APP, KIN, CD4, TAP1, OMP, CAST, CD163, C4B, ANG, STAR, NLRP3, VIT
